Organism: Nakaseomyces glabratus CBS 138
Source: Gene Ontology annotations
Aspect: biological process
Evidence codes: IEA electronic annotation

Genes annotated directly (1):
- ASC1 (40S ribosomal protein RACK1 ASC1): acts upstream of or within, IEA

GO term: GCN2-mediated signaling
A series of reactions in which a signal is passed on to downstream proteins within the cell via GCN2 (also known as EIF2AK4), an intracellular protein kinase that is activated by stress signals, such as amino acid starvation.
Identifier: GO:0140469
Synonyms: EIF2AK4-mediated signaling
Parent terms: is a integrated stress response signaling
